# negative regulation of protein localization to nucleus (GO:1900181)

Organism: Mus musculus
Source: miEAA, GO Annotations indirect mature

microRNAs (80):
- mmu-miR-34b-5p
- mmu-miR-195a-5p
- mmu-miR-188-5p
- mmu-miR-1950
- mmu-miR-331-3p
- mmu-miR-344-3p
- mmu-miR-200b-3p
- mmu-miR-1930-5p
- mmu-miR-3084-3p
- mmu-miR-340-5p
- mmu-miR-466o-3p
- mmu-miR-677-5p
- mmu-miR-665-3p
- mmu-miR-669b-5p
- mmu-miR-135a-5p
- mmu-miR-669c-3p
- mmu-miR-377-3p
- mmu-miR-590-3p
- mmu-miR-3072-3p
- mmu-miR-451a
- mmu-miR-3073a-5p
- mmu-miR-129-2-3p
- mmu-miR-541-5p
- mmu-miR-155-5p
- mmu-miR-3110-5p
- mmu-miR-339-5p
- mmu-miR-3064-5p
- mmu-miR-17-5p
- mmu-miR-99b-5p
- mmu-miR-466m-3p
- mmu-miR-124-3p
- mmu-miR-217-5p
- mmu-miR-129-1-3p
- mmu-miR-669f-3p
- mmu-miR-106a-5p
- mmu-miR-10b-5p
- mmu-miR-302a-3p
- mmu-miR-9-5p
- mmu-miR-181a-5p
- mmu-miR-223-3p
- mmu-miR-5110
- mmu-miR-136-5p
- mmu-miR-22-3p
- mmu-miR-129-5p
- mmu-miR-758-3p
- mmu-miR-1192
- mmu-miR-199a-5p
- mmu-miR-370-3p
- mmu-miR-138-5p
- mmu-miR-706
- mmu-miR-26a-5p
- mmu-miR-329-3p
- mmu-miR-15a-5p
- mmu-miR-1927
- mmu-miR-16-5p
- mmu-miR-149-5p
- mmu-miR-200a-3p
- mmu-miR-467f
- mmu-miR-3085-3p
- mmu-miR-466q
- mmu-miR-881-3p
- mmu-miR-495-3p
- mmu-miR-204-5p
- mmu-miR-362-3p
- mmu-miR-1896
- mmu-miR-146b-5p
- mmu-miR-10a-5p
- mmu-miR-666-3p
- mmu-miR-500-3p
- mmu-miR-466i-3p
- mmu-miR-34a-5p
- mmu-miR-362-5p
- mmu-miR-5101
- mmu-miR-709
- mmu-miR-205-5p
- mmu-miR-29b-3p
- mmu-miR-466f-3p
- mmu-miR-7b-5p
- mmu-miR-20a-5p
- mmu-miR-501-3p
